Curated Gene Ontology annotations of one organism
Evidence codes: ISS sequence or structural similarity

L-tryptophan catabolic process (biological process, GO:0006569)
- kynB (Kynurenine formamidase): involved in, ISS

glycerol metabolic process (biological process, GO:0006071)
- glpK (Glycerol kinase): involved in, ISS

arylformamidase activity (molecular function, GO:0004061)
- kynB: enables, ISS

glycerol kinase activity (molecular function, GO:0004370)
- glpK: enables, ISS

transaldolase activity (molecular function, GO:0004801)
- tal (Transaldolase): enables, ISS

Organism: Delftia acidovorans SPH-1
